tioguanine pharmacokinetics pathway
Rattus norvegicus, Rat Genome Database Pathway Ontology annotations

The pathway of processing - absorption, distribution, metabolism or elimination - of tioguanine. Genetic variations can result in changes in the availability of the drug.

Identifier: PW:0002393
Parent terms: is a tioguanine drug pathway
Evidence codes: ISO sequence orthology

Genes annotated directly (1):
- Hprt1 (hypoxanthine phosphoribosyltransferase 1): ISO from SMPDB
